# NR6A1 human tf ARCHS4 coexpression

Organism: Homo sapiens
Source: Enrichr library ARCHS4 TFs Coexp
Set type: genes whose expression correlates most with the named gene across public RNA-seq samples
Resource: http://amp.pharm.mssm.edu/archs4

Genes (299):
AASS, ABHD12B, ABRACL, AC022182.2, ACAT2, ACVR2B, ADAMTS19, ADH5, ADSL, AEBP2, AGO1, AK4, ALDH7A1, ANKRD18CP, ANOS1, ANP32E, APELA, APEX1, ARID3B, ATIC, AURKB, B3GNT7, BAG4, BARD1, BCAT1,
BEND3, BIRC5, BNIP3P17, BUB1, BUB1B, BUB3, C11orf58, C13orf42, C18orf54, C6orf62, CA14, CBX5, CCDC138, CCNB1, CCNB2, CCNC, CCNG1, CCT6A, CCT8, CD24, CDC123, CDK7, CEBPZ, CECR2, CENPK,
CENPN, CENPU, CHEK1, CHEK2, CKS1B, CLN8, CNMD, CNOT9, CPSF3, CRIPTO, CRIPTO3, CSE1L, CSNK2A2, CTC-359D24.3, CXADR, CYP2S1, DCAF13, DCP2, DCPH1, DCUN1D1, DEPDC1B, DHX33, DLGAP5, DNAJA2, DNMT3A,
DNMT3B, DPPA4, DPY30, EEF1E1, EFNA5, EIF2S3, EIF4E, EIF4EP2, ELOVL6, ENAH, EPHA1, EPHX3, ESRP1, EXOSC8, FAM117B, FAM124A, FKBP3, FZD7, G3BP1, GGCT, GINS1, GINS2, GJC1, GLB1L3, GMNN,
GTF2E1, GULP1, H2AZ1, HAUS1, HDAC2, HELLS, HHLA1, HLA-DPB2, HNRNPA1, HNRNPH1, HSP90AB1, HSPD1, IDH1, IGF2BP1, IGF2BP3, ILF2, JADE1, JARID2, KIF20B, KNOP1, KPNA2, L1TD1, LARP7, LDHB, LIN28A,
LSM12, LYPLA1, MAD2L1, MAK16, MAPK1IP1L, MDH1, METAP1, MFAP2, MGST1, MIS18A, MMS22L, MORF4L1, MRPL22, MRPL39, MRPL42, MRPS9, MSH2, MTA3, MTND1P19, MTPAP, MYH10, NAA15, NAE1, NANOG, NANOGP8,
NASP, NCAPG, NIF3L1, NLGN4X, NOP58, NPM1, NUDT15, NUP43, NUP54, NUTF2, OIP5, OR7E12P, ORC1, OSTC, PAFAH1B2, PAICS, PAK1IP1, PAN3, PARPBP, PAWR, PDHB, PHACTR2, PHC1, PIMREG, POLR3G,
PPAT, PRDM14, PRDX1, PRDX3, PRPF40A, PRTG, PSAT1, PSIP1, PSMA2, PSMA3, PSMA4, PSMB5, PSMB6, PSMD11, PSMD12, PSMD14, PTBP2, RAD54B, RAN, RASL11B, RBBP4, RBPMS2, RFC4, ROR1, RP11-240B13.2,
RP11-255H23.2, RP11-307P22.1, RP11-478C6.5, RPL15, RPL39L, RPP30, RRAS2, RRP15, RTCB, RTRAF, SAAL1, SAE1, SALL2, SAR1A, SBNO1, SEMA3A, SEMA6A, SEPHS1, SERINC5, SET, SFRP1, SFRP2, SHISA2, SINHCAF, SKA1,
SKA3, SKIDA1, SKIL, SLC16A1, SLC25A13, SLC39A10, SLC7A3, SMC3, SNRNP40, SNRPA1, SNRPD1, SNRPN, SRP9, SRSF10, SRSF3, SRSF7, SSB, SSBP1, STRN3, SUMO1, SUMO2, SUPT16H, TAF9, TBL1XR1, TCEAL8,
TCF7L1, TCF7L2, TERF1, TET1, TGIF1, TGIF2, THRAP3, TIMCC, TLK1, TMEM170A, TMEM177, TMEM41B, TMEM97, TMTC3, TMX1, TOMM5, TRIM59, TRIM71, TRIML2, TSPAN6, TTK, UBE2N, UBE2V2, UBE3D, UGP2,
UGT3A2, USP44, VASH2, VRK1, VRTN, VSIG10, WDHD1, WDR12, WNK3, XRCC5, ZFP42, ZIC2, ZIC5, ZNF121, ZNF286A, ZNF714, ZNF732, ZNF738, ZNF814, ZNF826P, ZNF850, ZNF90, ZNF93, ZSCAN10
